GO Biological Process 2018
Organism: Drosophila melanogaster
Source: FlyEnrichr
Each entry lists genes annotated to a Gene Ontology biological process.

ornithine metabolic process (GO:0006591): Oat, arg, Odc2, Odc1, Argl
organic cation transport (GO:0015695): Orct2, SLC22A, Synj, ChT, Tpc2, Tpc1
negative regulation of peptidoglycan recognition protein signaling pathway (GO:0061060): TM9SF2, casp, pirk, PGRP-LB, TM9SF4
regulated exocytosis (GO:0045055): myd, Rim, PICK1, Scp2, Rip11
Cajal body organization (GO:0030576): Parg, coil, msk, Parp1, WDR79
rRNA transcription (GO:0009303): TAF1B, CG7099, Parp1, brat, Tif-IA
regulation of microtubule-based movement (GO:0060632): CG10510, Apc, ens, Pat1, CG10958, CG30259
protein targeting to peroxisome (GO:0006625): Pex14, Pex12, Pex10, Pex6, Pex1, Pex2, Topors
sensory neuron axon guidance (GO:0097374): Sema2a, psidin, mirr, PlexA, PlexB
regulation of DNA-templated transcription, elongation (GO:0032784): Nelf-E, Hpr1, Psf2, spt4, Spt5, thoc5
negative regulation of protein kinase B signaling (GO:0051898): trbl, gig, wdb, Pten, mts
epithelial cell fate determination, open tracheal system (GO:0007425): dpp, Stat92E, trh, Pten, vvl
defasciculation of motor neuron axon (GO:0007415): RhoGAPp190, beat-Ia, beat-Ic, pbl, trol, Ptp69D, Ptp99A, tok
tetrahydrobiopterin biosynthetic process (GO:0006729): pr, CG12116, Pu, Dhpr, Sptr
positive regulation of glial cell proliferation (GO:0060252): gcm, yki, RIOK1, pyr, RIOK2
regulation of G-protein coupled receptor protein signaling pathway (GO:0008277): RSG7, Ets96B, Lrpprc2, stops, sun, loco, Polr3I
regulation of postsynaptic membrane potential (GO:0060078): Smn, Rab6, Rab3GAP1, para, nAChRalpha7, Rich
JAK-STAT cascade (GO:0007259): upd1, Stat92E, RanBPM, hop, dome, upd2, upd3
regulation of nucleocytoplasmic transport (GO:0046822): sgg, tim, emb, Rcc1, Ranbp21, dco, Tnpo
leading strand elongation (GO:0006272): PCNA, RfC38, RfC4, PolE1, RfC3, PolA1, PCNA2
phototransduction, UV (GO:0007604): ninaD, ninaC, Rh4, ninaB, Rh3
detection of UV (GO:0009589): ninaE, ninaD, ninaC, Rh4, ninaB, Rh3
establishment or maintenance of actin cytoskeleton polarity (GO:0030950): Rho1, rictor, kug, Shroom, Sin1
protein localization to synapse (GO:0035418): Git, stau, Synj, scrib, Rich
cleavage furrow ingression (GO:0036090): Zw10, slam, Rint1, AP-2alpha, Synd, Arf1, Asap
regulation of actin filament bundle assembly (GO:0032231): CG1674, fz, hep, mys, dsh, Rok, if
positive regulation of transcription of nuclear large rRNA transcript from RNA polymerase I promoter (GO:1901838): rept, udd, TAF1C-like, TAF1B, nclb, Rpt4
heart contraction (GO:0060047): pnr, KCNQ, wupA, up, RyR, Scgdelta, SERCA
negative regulation of photoreceptor cell differentiation (GO:0046533): aop, Socs36E, Dlip3, sdk, p53, S6kII, ro
regulation of actin nucleation (GO:0051125): Whamy, Arfip, Vrp1, SCAR, PICK1, gish, Cip4, WASp
ceramide biosynthetic process (GO:0046513): schlank, ifc, CG15533, CG15534, SMSr
fluid transport (GO:0042044): Capa, Alp4, Drip, cac, SPoCk, Ca-alpha1D
SREBP signaling pathway (GO:0032933): S1P, S2P, schlank, SREBP, SCAP, Drice
genitalia development (GO:0048806): ken, abd-A, Srrm1, Abd-B, salr, salm
COPII-coated vesicle budding (GO:0090114): Sec23, Sec13, Sec16, Sec24AB, Sec24CD, grk, Sec31
protein localization to cell surface (GO:0034394): Sec23, PIG-K, RIC-3, Sec24CD, Rab1, PIG-U, alphaCOP
cargo loading into COPII-coated vesicle (GO:0090110): Sec23, Sec13, Sec24AB, Sec24CD, grk, Sec31
regulation of lipid biosynthetic process (GO:0046890): schlank, SREBP, SP, Atf-2, Seipin
regulation of cell-matrix adhesion (GO:0001952): Ret, Zasp52, Sema2b, muskelin, Rac1
histone deubiquitination (GO:0016578): Sgf11, not, e(y)2b, Usp7, e(y)2, scny, bur
